Gene set: spn
Organism: Homo sapiens
Source: Harmonizome dataset GeneRIF Biological Term Annotations
Set type: biological term
Association: gene-biological term associations from literature-supported statements describing functions of genes
Measurement: association by literature curation
sialophorin. The protein encoded by this gene is a major sialoglycoprotein found on the surface of thymocytes, T lymphocytes, monocytes, granulocytes, and some B lymphocytes. It may be part of a physiologic ligand-receptor complex involved in T-cell activation. During T-cell activation, this protein is actively removed from the T-cell-APC (antigen-presenting cell) contact site, suggesting a negative regulatory role in adaptive immune response. [provided by RefSeq, Sep 2011] (NCBI Entrez Gene Database, 6693)

Genes (6):
- SNUPN (snurportin 1)
- PPP1R9B (protein phosphatase 1 regulatory subunit 9B)
- SLC6A3 (solute carrier family 6 member 3)
- ARF1 (ARF GTPase 1)
- DEAF1 (DEAF1 transcription factor)
- SPN (sialophorin)
